non-syndromic X-linked intellectual disability 58
Mus musculus, Alliance of Genome Resources disease annotations

A non-syndromic X-linked intellectual disability characterized by mild to moderate intellectual disability and no consistent dysmorphic features that has material basis in hemizygous mutation in the TSPAN7 gene on chromosome Xp11.4.

Identifier: DOID:0112024
Synonyms: INTELLECTUAL DISABILITY, X-LINKED 58; MRX58; TSPAN7-RELATED CONDITION; XLID58; X-linked intellectual developmental disorder 58; X-linked mental retardation 58
Parent terms: is a non-syndromic X-linked intellectual disability; is a X-linked recessive disease
Evidence codes: IEA electronic annotation

Associated genes (1):
- Tspan7 (tetraspanin 7): implicated via orthology, IEA based on TSPAN7 (Hsa)
